beta-galactoside (CMP) alpha-2,3-sialyltransferase activity
Macaca mulatta, Gene Ontology annotations

Catalysis of the reaction: CMP-N-acetylneuraminate + beta-D-galactosyl-(1->3)-N-acetyl-alpha-D-galactosaminyl-R = CMP + alpha-N-acetylneuraminyl-(2->3)-beta-D-galactosyl-(1->3)-N-acetyl-alpha-D-galactosaminyl-R.

Identifier: GO:0003836
Parent terms: is a sialyltransferase activity
Aspect: molecular function
Evidence codes: IBA biological aspect of ancestor; IEA electronic annotation

Genes annotated directly (5):
- ST3GAL4 (ST3 beta-galactoside alpha-2,3-sialyltransferase 4): enables, IEA; IBA
- ST3GAL2 (ST3 beta-galactoside alpha-2,3-sialyltransferase 2): enables, IEA; IBA
- ST3GAL3 (ST3 beta-galactoside alpha-2,3-sialyltransferase 3): enables, IEA
- ST3GAL1 (ST3 beta-galactoside alpha-2,3-sialyltransferase 1): enables, IBA; IEA
- LOC704947: enables, IBA
